Organism: Homo sapiens
Source: Probes & Drugs

Targets (9):
- GLA (galactosidase alpha): biochemical pActivity 4.45
- STAT6 (signal transducer and activator of transcription 6): biochemical pActivity 5.0
- KDM4E (lysine demethylase 4E): biochemical pActivity 5.5
- GAA (alpha glucosidase): biochemical pActivity 4.5
- AMPC: biochemical pActivity 5.55
- M1AAP: biochemical pActivity 4.22
- HPGD (15-hydroxyprostaglandin dehydrogenase): biochemical pActivity 5.4
- IMPA1 (inositol monophosphatase 1): biochemical pActivity 4.9
- ALDH1A1 (aldehyde dehydrogenase 1 family member A1): biochemical pActivity 5.4

Compound: PD228958
